GTPase-dependent fusogenic activity
Homo sapiens, Gene Ontology annotations

A GTPase activity that mediates the joining of two lipid bilayers to form a single membrane.

Identifier: GO:0140523
Synonyms: membrane fusion GTPase activity
Parent terms: is a GTPase activity; is a fusogenic activity
Aspect: molecular function
Evidence codes: IDA direct assay; IEA electronic annotation

Genes annotated directly (5):
- ANXA7 (annexin A7): enables, IEA
- ATL1 (atlastin GTPase 1): enables, IDA PMID:38509071; IEA
- ATL2 (atlastin GTPase 2): enables, IDA PMID:22065636; IEA
- ATL3 (atlastin GTPase 3): enables, IDA PMID:37102997; IEA
- OPA1 (OPA1 mitochondrial dynamin like GTPase): enables, IDA PMID:28628083; IDA PMID:37612504; IEA
